ITGB3BP
Homo sapiens, miEAA, miRTarBase mature

microRNAs (9):
- hsa-miR-150-3p
- hsa-miR-224-5p
- hsa-miR-299-3p
- hsa-miR-3156-5p
- hsa-miR-4491
- hsa-miR-4536-5p
- hsa-miR-4657
- hsa-miR-7161-3p
- hsa-miR-9-5p
